Organism: Homo sapiens
Source: miEAA, NPInter mature

microRNAs (3):
hsa-miR-3064-3p, hsa-miR-217-5p, hsa-miR-7-2-3p

microRNA set: CTC-296K1.3
